Organism: Homo sapiens
Source: TargetScanHuman 8.0
Method: default predictions from seed matches in 3' UTRs; a lower score predicts stronger repression

Cumulative weighted context++ score -0.4 or lower (64):
- ABHD14A-ACY1 (ABHD14A-ACY1 readthrough)
- AC074091.13
- ACY1 (aminoacylase 1)
- ALDH1L1 (aldehyde dehydrogenase 1 family member L1)
- ANKRD40 (ankyrin repeat domain 40)
- ATPAF1 (ATP synthase mitochondrial F1 complex assembly factor 1)
- BASP1 (brain abundant membrane attached signal protein 1)
- BLTP3A (bridge-like lipid transfer protein family member 3A)
- CACNA1E (calcium voltage-gated channel subunit alpha1 E)
- CALN1 (calneuron 1)
- CASP7 (caspase 7)
- CBLN2 (cerebellin 2 precursor)
- CCDC117 (coiled-coil domain containing 117)
- CERS2 (ceramide synthase 2)
- CNPY3 (canopy FGF signaling regulator 3)
- CSNK1E (casein kinase 1 epsilon)
- CTDSP2 (CTD small phosphatase 2)
- DCAF12 (DDB1 and CUL4 associated factor 12)
- GABBR1 (gamma-aminobutyric acid type B receptor subunit 1)
- GNG2 (G protein subunit gamma 2)
- HMGA2-AS1 (HMGA2 antisense RNA 1)
- HRK (harakiri, BCL2 interacting protein)
- HSCB (HscB mitochondrial iron-sulfur cluster cochaperone)
- HSF1 (heat shock transcription factor 1)
- IGFBP3 (insulin like growth factor binding protein 3)
- IGSF11 (immunoglobulin superfamily member 11)
- IQSEC2 (IQ motif and Sec7 domain ArfGEF 2)
- KLK15 (kallikrein related peptidase 15)
- LINC01619 (long independently transcribed non-coding RNA 1619)
- MFSD2A (MFSD2 lysolipid transporter A, lysophospholipid)
- NAA11 (N-alpha-acetyltransferase 11, NatA catalytic subunit)
- NFYC (nuclear transcription factor Y subunit gamma)
- NR2F2 (nuclear receptor subfamily 2 group F member 2)
- OSBP2 (oxysterol binding protein 2)
- PAFAH1B2 (platelet activating factor acetylhydrolase 1b catalytic subunit 2)
- PIGU (phosphatidylinositol glycan anchor biosynthesis class U)
- PIK3C2B (phosphatidylinositol-4-phosphate 3-kinase catalytic subunit type 2 beta)
- PIRT (phosphoinositide interacting regulator of transient receptor potential channels)
- POGZ (pogo transposable element derived with ZNF domain)
- PRR14L (proline rich 14 like)
- PRR9 (proline rich 9)
- PRRX2 (paired related homeobox 2)
- RAB43 (RAB43, member RAS oncogene family)
- RAPGEF3 (Rap guanine nucleotide exchange factor 3)
- RASD1 (ras related dexamethasone induced 1)
- RAX (retina and anterior neural fold homeobox)
- RHOQ (ras homolog family member Q)
- RSBN1L (round spermatid basic protein 1 like)
- SAMD12 (sterile alpha motif domain containing 12)
- SHROOM4 (shroom family member 4)
- SIRT2 (sirtuin 2)
- SPTBN2 (spectrin beta, non-erythrocytic 2)
- SRARP (steroid receptor associated and regulated protein)
- SRP9 (signal recognition particle 9)
- SRRM4 (serine/arginine repetitive matrix 4)
- SYPL1 (synaptophysin like 1)
- SYT9 (synaptotagmin 9)
- TCEANC2 (transcription elongation factor A N-terminal and central domain containing 2)
- TRAK2 (trafficking kinesin protein 2)
- TRIM14 (tripartite motif containing 14)
- TTC39A (tetratricopeptide repeat domain 39A)
- UAP1 (UDP-N-acetylglucosamine pyrophosphorylase 1)
- XPO6 (exportin 6)
- ZNF618 (zinc finger protein 618)

Score from -0.4 to -0.2 (137):
- EIF4A1 (eukaryotic translation initiation factor 4A1)
- CIB1 (calcium and integrin binding 1)
- DNAJB12 (DnaJ heat shock protein family (Hsp40) member B12)
- FAXDC2 (fatty acid hydroxylase domain containing 2)
- PDLIM4 (PDZ and LIM domain 4)
- LYPLA2 (lysophospholipase 2)
- RALGDS (ral guanine nucleotide dissociation stimulator)
- TANC2 (tetratricopeptide repeat, ankyrin repeat and coiled-coil containing 2)
- LRRC55 (leucine rich repeat containing 55)
- NRP1 (neuropilin 1)
- CASP10 (caspase 10)
- SV2A (synaptic vesicle glycoprotein 2A)
- FPGS (folylpolyglutamate synthase)
- PRRX1 (paired related homeobox 1)
- ATXN7L3B (ataxin 7 like 3B)
- ID3 (inhibitor of DNA binding 3)
- SDC1 (syndecan 1)
- SETBP1 (SET binding protein 1)
- AGPAT4 (1-acylglycerol-3-phosphate O-acyltransferase 4)
- DLG3 (discs large MAGUK scaffold protein 3)
- PRR34 (PRR34 long non-coding RNA)
- TPM2 (tropomyosin 2)
- TMEM127 (transmembrane protein 127)
- CBX5 (chromobox 5)
- CDC27 (cell division cycle 27)
- VWC2L (von Willebrand factor C domain containing 2 like)
- OPHN1 (oligophrenin 1)
- BCL2L2 (BCL2 like 2)
- CDYL2 (chromodomain Y like 2)
- BHLHE41 (basic helix-loop-helix family member e41)
- FAM81A (family with sequence similarity 81 member A)
- TBC1D22B (TBC1 domain family member 22B)
- VAT1 (vesicle amine transport 1)
- MINDY1 (MINDY lysine 48 deubiquitinase 1)
- AMER2 (APC membrane recruitment protein 2)
- IRF2BPL (interferon regulatory factor 2 binding protein like)
- LEF1 (lymphoid enhancer binding factor 1)
- CTBS (chitobiase)
- CTDSP1 (CTD small phosphatase 1)
- CDIP1 (cell death inducing p53 target 1)
- TSPAN18 (tetraspanin 18)
- AIRE (autoimmune regulator)
- TMEM178B (transmembrane protein 178B)
- SMUG1 (single-strand-selective monofunctional uracil-DNA glycosylase 1)
- SSR3 (signal sequence receptor subunit 3)
- LDLRAD4 (low density lipoprotein receptor class A domain containing 4)
- SIRPA (signal regulatory protein alpha)
- RNF10 (ring finger protein 10)
- EHD2 (EH domain containing 2)
- ST3GAL3 (ST3 beta-galactoside alpha-2,3-sialyltransferase 3)
- CPLX3 (complexin 3)
- SPOCD1 (SPOC domain containing 1)
- ATXN7 (ataxin 7)
- ABTB3 (ankyrin repeat and BTB domain containing 3)
- MACO1 (macoilin 1)
- SH3BP5 (SH3 domain binding protein 5)
- USB1 (U6 snRNA biogenesis phosphodiesterase 1)
- SH3BP5L (SH3 binding domain protein 5 like)
- CLIC5 (CLIC family member 5)
- RNF207 (ring finger protein 207)
- AGAP9 (ArfGAP with GTPase domain, ankyrin repeat and PH domain 9)
- GPC1 (glypican 1)
- NGFR (nerve growth factor receptor)
- PIK3CB (phosphatidylinositol-4,5-bisphosphate 3-kinase catalytic subunit beta)
- HSPH1 (heat shock protein family H (Hsp110) member 1)
- FOXP4 (forkhead box P4)
- PGP (phosphoglycolate phosphatase)
- GRIK3 (glutamate ionotropic receptor kainate type subunit 3)
- SF3B2 (splicing factor 3b subunit 2)
- MAML1 (mastermind like transcriptional coactivator 1)
- EBF3 (EBF transcription factor 3)
- RPS21 (ribosomal protein S21)
- TAOK3 (TAO kinase 3)
- MOCS2 (molybdenum cofactor synthesis 2)
- UBE2R2 (ubiquitin conjugating enzyme E2 R2)
- MTERF1 (mitochondrial transcription termination factor 1)
- VCF2 (VCP nuclear cofactor family member 2)
- GPR137C (G protein-coupled receptor 137C)
- CYTH1 (cytohesin 1)
- HNF4G (hepatocyte nuclear factor 4 gamma)
- RUBCNL (rubicon like autophagy enhancer)
- NR5A1 (nuclear receptor subfamily 5 group A member 1)
- VCF1 (VCP nuclear cofactor family member 1)
- ABCE1 (ATP binding cassette subfamily E member 1)
- GDF11 (growth differentiation factor 11)
- ATOH8 (atonal bHLH transcription factor 8)
- GDF6 (growth differentiation factor 6)
- MXI1 (MAX interactor 1, dimerization protein)
- IARS1 (isoleucyl-tRNA synthetase 1)
- CYGB (cytoglobin)
- OLFML2A (olfactomedin like 2A)
- AVPR2 (arginine vasopressin receptor 2)
- STX17 (syntaxin 17)
- MSL1 (MSL complex subunit 1)
- FZD5 (frizzled class receptor 5)
- EPM2AIP1 (EPM2A interacting protein 1)
- ARHGAP19-SLIT1 (ARHGAP19-SLIT1 readthrough (NMD candidate))
- TRIM71 (tripartite motif containing 71)
- RP1L1 (RP1 like 1)
- PDE7A (phosphodiesterase 7A)
- SMTNL2 (smoothelin like 2)
- STARD7 (StAR related lipid transfer domain containing 7)
- OSER1 (oxidative stress responsive serine rich 1)
- SORCS1 (sortilin related VPS10 domain containing receptor 1)
- FBN2 (fibrillin 2)
- PRR11 (proline rich 11)
- SALL2 (spalt like transcription factor 2)
- DDX3Y (DEAD-box helicase 3 Y-linked)
- ISY1-RAB43 (ISY1-RAB43 readthrough)
- RCAN1 (regulator of calcineurin 1)
- LYPD6 (LY6/PLAUR domain containing 6)
- ISM2 (isthmin 2)
- CATSPER4 (cation channel sperm associated 4)
- MAP1LC3B (microtubule associated protein 1 light chain 3 beta)
- GBP2 (guanylate binding protein 2)
- NPEPPS (aminopeptidase puromycin sensitive)
- SLC6A8 (solute carrier family 6 member 8)
- EIF3J (eukaryotic translation initiation factor 3 subunit J)
- CCND3 (cyclin D3)
- KDM2B (lysine demethylase 2B)
- PCP4L1 (Purkinje cell protein 4 like 1)
- ELF3 (E74 like ETS transcription factor 3)
- CTD-3214H19.16
- TPD52 (tumor protein D52)
- AKT3 (AKT serine/threonine kinase 3)
- PRDM16 (PR/SET domain 16)
- PLXND1 (plexin D1)
- SUMO2 (small ubiquitin like modifier 2)
- TAT (tyrosine aminotransferase)
- RAB30 (RAB30, member RAS oncogene family)
- COBL (cordon-bleu WH2 repeat protein)
- HEYL (hes related family bHLH transcription factor with YRPW motif like)
- APPL1 (adaptor protein, phosphotyrosine interacting with PH domain and leucine zipper 1)
- PLXNA2 (plexin A2)
- AMER1 (APC membrane recruitment protein 1)
- PRIM2 (DNA primase subunit 2)
- PIANP (PILR alpha associated neural protein)

Score weaker than -0.2, or not scored (241):
MED13, FBXW11, C10orf105, ARHGEF12, AAK1, NR6A1, GDNF, FADS3, NSD1, MYD88, BTBD9, BAHD1, RAP1GAP2, RAB3IP, TMEM91, HDIP1, BICD2, GALNTL6, PTPN22, GDPD5, KAT7, REL, OTUD7A, BNC2, TGOLN2,
C4orf36, RPRD2, IGF2BP1, CDC42EP1, DAGLA, FTO, GPR180, PITPNM2, TTPAL, ARHGEF39, FNDC5, GRIN1, WSCD1, NUP43, RYBP, ATG9A, ZNF189, INTU, FAM20B, NACC2, MEIS1, ACVR2B, ZNF526, TTC28, DRAXIN,
PTPN14, MYO1E, CFL2, EGR3, CTC1, HDX, MARF1, GXYLT2, SCNM1, PISD, ZBED4, LRRC8C, SLC31A1, CCNT2, WNK2, RASSF3, ARHGEF15, ROBO2, ATF6, KCNB1, XIAP, KIAA1614, MGA, SLC16A3, SOCS5,
ZMIZ2, ANKHD1-EIF4EBP3, SMG1, GABRA5, VWA1, HYCC1, TTBK2, LRRC8E, PLCD4, POU4F1, FBXL4, DERL1, BACE1, TRIM45, HIPK2, APH1B, SLC12A6, TXLNB, CBFA2T3, CALCOCO1, CUL4A, ATP7A, SDHD, KLF4, ABL2,
DDX3X, NAT10, MAN2A1, SESN2, UBXN2A, SPART, KPNA3, CASTOR2, LRRTM3, EI24, RIMKLA, HUNK, VPS53, BEND4, NME6, FAHD2A, SND1, STON2, GABRE, FBLN7, TCF23, SLC8A1, LDB1, TCEA2, CLMN,
TPRG1, RBPJ, NABP1, GRIN2A, PTPRU, CLCN5, IL17RE, DMWD, STN1, SLC35B2, NR2C1, MMP24, RAD54B, CLASP2, KCNC2, EFNA5, EIF4EBP3, CTNS, NHSL3, XKR4, SHF, TTF2, RNF115, CNTN2, GPM6B,
TMEM132E, DVL3, CYLD, GOSR1, ABCA9, PPP1R16B, PRCD, POU5F1B, ZNF827, TFAP2B, PROSER3, BDH1, TMEM115, DAB2IP, TNS4, PER2, HYCC2, WASF2, CHD2, CALM1, FAF2, EEF1E1, ETF1, CNOT2, PKP4,
TRIM73, YWHAZ, AQR, DDR1, CRB3, IRAG1, HIF1AN, ZNF792, GABARAPL1, NECTIN1, FLNB, PCSK7, PAG1, MLLT3, KIAA0232, SHANK3, TGFBR2, MARK3, DNAJC11, GIT1, MAT2A, CTC-432M15.3, LUZP1, MET, SF1,
CDK6, NFIA, BCKDK, ZBTB20, MOB3B, RBM8A, CHRM3, TERT, ERLIN2, FANCI, MTURN, ERN1, RTF2, VGLL4, GAN, UVRAG, CHST14, TBX15, BID, MFHAS1, LARP4, GNAZ, TBKBP1, PPP4R1L, NIPBL,
IFFO2, B3GALT1, BACH2, LDHD, IGFBP4, RHPN1, CHDH, LSAMP, FBXO28, NRG2, EIF4EBP2, SCYL1, ARID3A, DPYSL3, PROX1, VPS13B

microRNA family: miR-212-5p (seed CCUUGGC)
Members: hsa-miR-212-5p ACCUUGGCUCUAGACUGCUUACU
